Set: GOMF_RIBOSOMAL_SMALL_SUBUNIT_BINDING
Species: Mus musculus
Database: MSigDB 2026.2.Mm, GO molecular function
Description: ribosomal small subunit binding
Exact source: GO:0043024

Members (20):
- Nme1 (NME/NM23 nucleoside diphosphate kinase 1)
- Larp1 (La ribonucleoprotein 1, translational regulator)
- Mcts1 (malignant T cell amplified sequence 1)
- Mtif2 (mitochondrial translational initiation factor 2)
- Eif1 (eukaryotic translation initiation factor 1)
- Mtif3 (mitochondrial translational initiation factor 3)
- Pim1 (Pim1, proto-oncogene, serine/threonine kinase)
- Ddx3x (DEAD box helicase 3, X-linked)
- Denr (density-regulated protein)
- Ung (uracil DNA glycosylase)
- Cpeb2 (cytoplasmic polyadenylation element binding protein 2)
- Eral1 (Era like 12S mitochondrial rRNA chaperone 1)
- Abce1 (ATP-binding cassette, sub-family E member 1)
- Usp16 (ubiquitin specific peptidase 16)
- Rbfa (ribosome binding factor A)
- G3bp1 (G3BP stress granule assembly factor 1)
- Dhx29 (DExH-box helicase 29)
- Eif1b (eukaryotic translation initiation factor 1B)
- Ptcd3 (pentatricopeptide repeat domain 3)
- Npm1 (nucleophosmin 1)
